Organism: Escherichia coli K-12
Source: Gene Ontology annotations
Aspect: biological process
Evidence codes: IBA biological aspect of ancestor; IDA direct assay; IEA electronic annotation

Genes annotated directly (1):
- cyoE: acts upstream of or within, IDA PMID:8253713 | involved in, IBA; IEA

GO term: heme O biosynthetic process
The chemical reactions and pathways resulting in the formation of heme O, a derivative of heme containing a 17-carbon hydroxyethylfarnesyl side chain at position 8 of the tetrapyrrole macrocycle.
Identifier: GO:0048034
Synonyms: haem O biosynthesis; haem O biosynthetic process; heme O anabolism; heme O biosynthesis; heme O formation; heme O synthesis
Parent terms: is a heme biosynthetic process
